GO term: mitotic nuclear membrane reassembly
Species: Saccharomyces cerevisiae S288C
Database: Gene Ontology annotations
Description: The mitotic cell cycle process involving ESCRTIII that results in reformation of the nuclear envelope after mitotic nuclear division. In organisms undergoing closed mitosis this involves resealing or 'repair' of the nuclear envelope in the nuclear bridge.
Identifier: GO:0007084
Parent terms: is a nuclear membrane reassembly; is a mitotic nuclear membrane organization
Aspect: biological process
Evidence codes: IBA biological aspect of ancestor

Genes annotated directly (1):
- CHM7 (phosphatidic acid-binding protein CHM7): involved in, IBA
